Organism: Caenorhabditis elegans
Source: WormBase phenotype annotations

Genes whose perturbation gives this phenotype (17):
- atl-1 (Serine/threonine-protein kinase ATR;non-specific serine/threonine protein kinase): (allele) WBPaper00032112; (RNAi) WBPaper00032112
- drp-1 (Dynamin-1-like protein drp-1): (allele) WBPaper00044205
- fbxl-3 (Putative RNA-binding protein EEED8.10): (allele) WBPaper00044205
- fndc-1 (FUN14 domain-containing protein fndc-1): (allele) WBPaper00056926
- gas-1 (putative NADH dehydrogenase): (allele) WBPaper00042217
- glp-1 (glp-1/Notch intracellular domain): (allele) WBPaper00041209
- hmg-5 (HMG box-containing protein 5): (RNAi) WBPaper00038067
- nuo-6 (NADH dehydrogenase): (allele) WBPaper00042217
- phb-1 (Mitochondrial prohibitin complex protein 1): (RNAi) WBPaper00035277
- phb-2 (Mitochondrial prohibitin complex protein 2): (RNAi) WBPaper00035277
- pink-1 (Serine/threonine-protein kinase pink-1, mitochondrial): (allele) WBPaper00044205
- polg-1 (DNA-directed DNA polymerase): (allele) WBPaper00053883
- rnr-1 (Ribonucleoside-diphosphate reductase large subunit): (RNAi) WBPaper00032112
- rnr-2 (Ribonucleoside-diphosphate reductase small chain): (RNAi) WBPaper00032112
- rol-6 (Cuticle collagen rol-6): (allele) WBPaper00065364
- T14B4.19 (Tantalus domain-containing protein): (allele) WBPaper00065364
- ucp-4 (UnCoupling Protein (mitochondrial substrate carrier)): (RNAi) WBPaper00040353

Phenotype: mitochondrial DNA copy number variant
Relative levels of mtDNA differ from that observed for control animals.
Identifier: WBPhenotype:0002129
Parent terms: is a DNA metabolism variant; is a mitochondrial metabolism variant
